# photoreceptor cell maintenance

Organism: Rattus norvegicus
Source: Gene Ontology annotations
Aspect: biological process
Evidence codes: IBA biological aspect of ancestor; IEA electronic annotation; ISO sequence orthology; ISS sequence or structural similarity

Any process preventing the degeneration of the photoreceptor, a specialized cell type that is sensitive to light.

Genes annotated directly (17):
- Tulp1 (TUB like protein 1): acts upstream of or within, ISO | involved in, ISO
- Bbs12 (Bardet-Biedl syndrome 12): acts upstream of or within, ISO | involved in, IBA
- Nxnl2 (nucleoredoxin-like 2): involved in, IEA
- Dram2 (DNA damage regulated autophagy modulator 2): acts upstream of or within, ISO | involved in, ISS; IBA; IEA; ISO
- Esrrb (estrogen-related receptor beta): involved in, ISS; ISO
- Ush2a (usherin): acts upstream of or within, ISO | involved in, ISO
- Mak (male germ cell-associated kinase): acts upstream of or within, ISO | involved in, ISS; ISO
- Cib2 (calcium and integrin binding family member 2): involved in, ISS; IEA; ISO
- Spata7 (spermatogenesis associated 7): involved in, ISS; IBA; ISO
- Lca5 (lebercilin LCA5): acts upstream of or within, ISS; ISO
- Ank3 (ankyrin 3): involved in, ISS; ISO
- Rp1 (RP1, axonemal microtubule associated): involved in, IBA; IEA; ISO
- Cdhr1 (cadherin-related family member 1): acts upstream of or within, ISO | involved in, IEA; ISO
- Slc2a1 (solute carrier family 2 member 1): involved in, ISS; IEA; ISO
- Rho (rhodopsin): acts upstream of or within, ISO | involved in, ISO
- Rp1l1 (RP1 like 1): involved in, IBA; IEA; ISO
- Tmem216 (transmembrane protein 216): involved in, ISS

Genes annotated directly: involved in, IEA; ISO (12):
Ush1c, Prom1, Bsg, Bbs1, Adgrv1, Nxnl1, Nphp3, Ush1g, Iqcb1, Usp45, Bbs10, Crb2

Genes annotated directly: acts upstream of or within, ISO (16):
Abca4, Atp1b2, Bbs2, Bbs4, Cep290, Clcn3, Cln8, Cngb1, Crb1, Crocc, Ercc6, Map1a, Mkks, Nphp4, Pde6a, Tub

Genes annotated directly: involved in, ISO (4):
Arap1, Pcdh15, Clrn1, Cdh23

Identifier: GO:0045494
Parent terms: is a multicellular organismal process; part of retina homeostasis
